Set: hoxc6
Organism: Homo sapiens
Source: Harmonizome dataset GeneRIF Biological Term Annotations
Set type: biological term
Association: gene-biological term associations from literature-supported statements describing functions of genes
Measurement: association by literature curation
homeobox C6. This gene belongs to the homeobox family, members of which encode a highly conserved family of transcription factors that play an important role in morphogenesis in all multicellular organisms. Mammals possess four similar homeobox gene clusters, HOXA, HOXB, HOXC and HOXD, which are located on different chromosomes and consist of 9 to 11 genes arranged in tandem. This gene, HOXC6, is one of several HOXC genes located in a cluster on chromosome 12. Three genes, HOXC5, HOXC4 and HOXC6, share a 5' non-coding exon. Transcripts may include the shared exon spliced to the gene-specific exons, or they may include only the gene-specific exons. Alternatively spliced transcript variants encoding different isoforms have been identified for HOXC6. Transcript variant two includes the shared exon, and transcript variant one includes only gene-specific exons. [provided by RefSeq, Jul 2008] (NCBI Entrez Gene Database, 3223)

Genes (6):
ABCB1, BCL2, HOXC4, HOXC6, KMT2C, KMT2D
